# purine-containing compound salvage

Organism: Escherichia coli K-12
Source: Gene Ontology annotations
Aspect: biological process
Evidence codes: IEA electronic annotation

Any process that generates a purine-containing compound, any nucleobase, nucleoside, nucleotide or nucleic acid that contains a purine base, from derivatives of them without de novo synthesis.

Genes annotated directly (1):
- hpt (hypoxanthine phosphoribosyltransferase): involved in, IEA

Further genes annotated to more specific terms (14):
- add (adenosine deaminase)
- adk (adenylate kinase)
- amn (AMP nucleosidase)
- apt (adenine phosphoribosyltransferase)
- gpt (xanthine-guanine phsophoribosyltransferase)
- gsk (inosine/guanosine kinase)
- guaC (GMP reductase)
- nadD (nicotinate-nucleotide adenylyltransferase)
- nadE (NH3-dependent NAD(+) synthetase)
- pncB (nicotinate phosphoribosyltransferase)
- xapA (xanthosine phosphorylase)
- xdhA (putative xanthine dehydrogenase molybdenum-binding subunit XdhA)
- xdhB (putative xanthine dehydrogenase FAD-binding subunit XdhB)
- xdhC (putative xanthine dehydrogenase)

Identifier: GO:0043101
Parent terms: is a metabolic compound salvage; is a purine-containing compound biosynthetic process
Child terms with annotated genes: purine ribonucleoside salvage (5); purine nucleotide salvage (12); purine nucleobase salvage (3)
